Organism: Rattus norvegicus
Source: Rat Genome Database disease ontology annotations
Evidence codes: ISO sequence orthology

Genes annotated directly (1):
- Chst6 (carbohydrate sulfotransferase 6): ISO from CTD; ISO from OMIM; ISO from ClinVar PMID:11017086

Disease: macular corneal dystrophy
A corneal dystrophy that is characterized by corneal haze, bilateral loss of vision, eventually necessitating corneal transplantation resulting from progressive punctate opacities in the cornea.
Identifier: DOID:2565
Synonyms: corneal dystrophy, macular type; corneal macular dystrophies; Fehr corneal dystrophy; Groenouw type II corneal dystrophy; MCD
Parent terms: is a stromal dystrophy
